Organism: Dictyostelium discoideum
Source: Gene Ontology annotations
Aspect: biological process
Evidence codes: IBA biological aspect of ancestor

Genes annotated directly (1):
- DDB_G0279049 (hypothetical protein): involved in, IBA

GO term: regulation of fatty acid beta-oxidation
Any process that modulates the frequency, rate or extent of fatty acid bbeta-oxidation.
Identifier: GO:0031998
Parent terms: is a regulation of fatty acid oxidation; is a regulation of lipid catabolic process
Regulates: regulates fatty acid beta-oxidation
